# Clock (clock circadian regulator) (part 2 of 3)

Organism: Mus musculus
Source: TFLink, small- and large-scale evidence

Targets, continued:
Tmt1b Pak4 Scaf4 Nsun5 Sypl2 Uty Irak1 Glrx3 Slc12a4 Emd Boll Sfi1 Pfdn2 Aldh1l2 Etfrf1 Erlin2 Angptl3 Rab6a Plcb1 Mdfic Coq6 Gdi2 Gch1 Camta1 Pfn3
Tgs1 Acvr2b Shoc2 Bbx Mapk14 Med6 Mtus1 Hyls1 Gm826 Adamts6 Srp72 Myl6b Snrpd1 Sdsl Adamts1 Eid1 Bmpr2 Rbm8a Frmd8 Ahctf1 Ncapg2 Serpina11 Slc39a11 Pdhx Mgat4b
Trrap Zfp746 Tstd2 Mex3c Zfp608 Paxx Trmt61a Rnf39 Kdm4a Dus4l Carnmt1 Brcc3 Casd1 Polr2l Hltf Rapgef6 Haghl Smad5 Ptdss2 Kifbp Cyp3a11 Zfp719 Sidt2 Mfsd6 Ckap5
Usp31 Fem1a Mrpl23 Ube4a Tmem101 Desi1 Tufm Avpr1a Laptm4a Grb2 Adat2 Fam72a Fam227b Znrf3 Pld2 Notch1 Zfp12 Baz2b Dstyk Plekhg6 Zer1 Lrriq3 Cenpb Clcc1 Abcb6
Tmem168 Epsti1 Usp1 Gsta2 Arrb2 P2ry14 Mios Hmgxb4 Haao Vps4b Fam229b Chmp1b2 Lgr5 Uqcc6 Kcna2 Syne2 Taf1b Adm Phldb1 Slc7a15 Pm20d1 Dynlt2b Lrtm2 Bdnf Skp2
Slc10a6 Zfp229 Zfp628 Man1a2 Alad Farsb Mtf2 Rnaseh1 A130057D12Rik Luc7l2 Sult1b1 Mrpl37 Dr1 Sharpin Rnpep Pkd2l2 Gbp11 Pdk3 Ndufaf3 Myo7a Scand1 Cfdp1 Skic8 Prmt7 Upf3b
Rap2c Map7 Zkscan6 Yipf3 Acat3 Fam149b Bcl2l2 Adra1a Commd10 Brdt Irgq Gm26965 Zbtb18 Drap1 Ccbe1 Dbt Fam228b Zfp9 Dapk3 Bcl9 Cnot12 Plod1 Cpt1b Asgr1 Kank1
Rbmxl1 Phb1 Polg Phkb Ets2 Nop2 Ncaph2 Pet100 Eno4 Ubxn10 Acsl5 C4bp Mrpl14 Echs1 Tmem217 Spaca7b Hexim2 Nxf1 Grk2 Gbe1 Ttc3 Csad Iftap Mrm3 Vps35l
Camk2d Ctu2 Galnt10 Pacsin2 Cyp2e1 Krcc1 Hpd Crbn Rab23 Nudcd2 Ggta1 Chsy3 Chpf Sc5d Ttyh3 Pgm2l1 Serf2 Rad23b Rgl2 Ap5z1 Sh3rf1 Sqle Dhx38 Retreg2 Tmem44
Focad Brca1 Gm11437 Taz Slc15a4 Abcd1 Nsa2 Ssx2ip Prss27 Cdc25a Tmem18 Smim19 Pnrc1 Nudt6 Palm Rbx1 Yme1l1 Odr4 Zfp617 Edrf1 Nfatc3 Aprt Pogk Smagp Foxo4
Ezh2 Ift43 Bccip Tubd1 Qprt Vps8 Hfe Iqgap3 R3hcc1 Myrip Exoc8 Vipas39 Septin3 Alkbh5 B3galt6 Pcnx4 Mrpl58 Angel2 Ifi47 Psmd11 Zfp106 Rtkn Rcan3 Samd13 Tnfsfm13
Ccnj Arrdc2 Bcl2l1 Lrrc28 Dennd11 Ndrg3 Rpl7l1 Tcirg1 Churc1 H6pd Slc13a4 Primpol Plk2 Tmed3 Trmt9b Stard3 Spata17 Mef2c Rnf139 Ncstn Strbp Mapkapk2 Fhl4 4930507D05Rik Ppp2r1a
Picalm Zfp961 Kif18a H1f2 Mob4 Kctd21 Lrp11 Serinc3 Abcb8 Nupr1 Upf2 Lamc3 Myl12a Nit2 Anxa7 Usp42 Nubpl Trmt13 Qser1 Ccdc88c Foxp4 Sdr42e1 Pxylp1 Crip2 Ndufa2
Slc1a5 Usp39 Ago2 Cebpb Apol9b Serinc1 Gm27021 Pfkfb3 Pnpla8 Uroc1 Etl4 Stam Slc7a10 Bfar 1110004F10Rik Ndufa10 Pigq Stradb Mvd Vim Tubgcp3 Eci1 Vps11 Mlxip Tfb2m
Acad11 Slc16a1 Tmem70 Thap2 Cpxm1 Met Tmem33 Lmna Plekhb2 Mettl23 Dera Dusp14 Pcif1 Cemip2 H4c1 Usp19 Slc7a2 Fanci Hgs Ift70b Tkt Rfk Slc30a5 Nhej1 Agmo
Ube2f Zfp623 Tymp Gtpbp10 Klf2 Adarb1 Cert1 Mrps31 Tnfrsf9 Fbxl13 Diaph2 Sf3b4 Pigb Grk4 Usp16 Trappc9 Lctl Lyrm2 Cmtm7 Mad1l1 Ankle1 Egf Spag5 Klhl15 Pus1
Mroh2a Stxbp5 Gpx8 Tmem216 Tnfaip8l3 Inpp5k Ube2t Slc27a5 Cux1 Sphk2 Sgk3 Ssmem1 Pcf11 Evpl Fam107a F11r Alg3 Noc2l Cdca4 Hs6st1 Pafah2 Vma22 Zfyve27 Yod1 Fam53c
Glrx5 Vps33b Tprg1l Sugt1 C2cd2l Tmtc4 Aamdc Bola2 Cry1 Capza1 Itpr3 Oacyl Smad3 Eif2s3x Arvcf Dnajc22 Extl3 Rhoj Eif5a Cdc14a Or55b10 Catsper2 Pde9a Cfap97d1 Ago3
Sgsm2 Taok1 Rpl27 Hip1r Cep57 Fryl Cep55 Nrip1 Tmem165 Cdipt Timm10 Zfp280d Tmed10 Qtrt2 Myh14 Ankrd60 Tmprss4 Zeb1 Ermard Erc2 Prcc Hyal2 Numa1 Slc35a5 Srsf3
Sec24c Txnl1 Pjvk Tenm3 Sstr2 Washc5 Dusp4 Nol10 Fkbp4 Bud13 Thra Cct4 Wipi2 Eri3 Btbd1 Aars1 Efhd2 Ndufv3 Pkdcc Klhl12 Zfp414 Zbtb25 Insr Wdr36 Ddx23
Ncbp2 Hnrnpm Misfa Ranbp9 Rufy1 Tmem208 Arhgap17 Ten1 Setd1b Pigh Ccdc77 Ttc6 Gcc1 Smc6 Mlxipl Ankrd2 Pknox1 Get3 Ndufab1 Timm17a Slc38a6 Cdc34 Cdc50b Odc1 Mttp
Map2k4 Spcs3 Arpc4 Trappc12 Uhrf1 Smim14 Setmar Iqce Nox4 Ell2 Pxmp2 Usp37 Dedd Mief1 Plin5 A730071L15Rik Selenoi Irgm1 Epb41l5 Isyna1 Akr1c19 Proca1 Atmin Lpar1 Serping1
Fn1 Aldh3b1 Dcaf4 Zfp276 Hgsnat Hic2 Cyp2c29 Pisd Mapt Ttc17 Zfp661 Dusp16 Aqp3 Map2k6 Gps2 Mdn1 Ddx31 Vps35 Ark2n Sclt1 Tmem260 Smim8 Rhbdd3 Grin3b Zc3h10
Ubxn8 Ptbp3 Sox9 Exosc8 Or52n4 Osbpl8 Dtymk Ccdc167 Capn10 Cpn1 U2af1 Chek1 Mfap1b Med16 Oaf Rasa1 Csnk1g1 Wnt5b Tbc1d14 Etfa Atp5mk Nr4a3 Lrrc8a Tubgcp5 Crebrf
Flvcr1 Slc52a2 Pop7 Aida Zc3h7a Chst5 Iqcg Rsl24d1 Ddx19b Tgfb2 Nek9 Nab2 Mob1b Il10ra Spred1 Tatdn2 Abraxas2 Arhgap6 Use1 Ubtd2 Kifc1 Tmem243 Mpv17l Macrod1 Rrp8
Rpl39 Zfp60 Dennd4a Ube2m Nfkbid Dtwd2 Rfc2 Klhl8 Sirt3 Gm5475 Scamp2 Tasor Fbxo38 Epn1 Ppfia3 Hmgn1 Calr Shmt2 Cpeb4 Abr Sec16b Fgf1 Cbr4 Rpl11 Ppp1r3f
Prelid1 Rbm4 Slc16a7 Plbd2 Dusp12 Pfn4 Dlgap1 Vac14 Hpx Coro1b Zfp438 Lzic Apcs Map3k2 Mtmr9 Slc9a5 Mrpl21 Tmcc3 Atp23 Rpain Fchsd2 Gpatch8 Rarres1 Dexi Cyb5b
Gpr137c Mdm2 Mxd4 Chd1 Sav1 Cetn3 Cul1 Tspan4 Hspb6 Ikzf2 Nrbf2 Atl2 Trim35 Cnep1r1 Znhit6 Naa35 Cpsf1 Rbm43 Ddx18 Capns1 Exoc3 Rmdn2 Pex19 Dixdc1 Ccdc134
Ddx41 Sap30 Slc35d1 Capn5 Lrrc3b Carinh Trim46 Gins2 Chmp1a Acsl3 Gm10190 Bysl Smox Cbfa2t3 Ift46 Mon1b Cib4 B4galt3 Pfkfb1 Slc30a9 Trip11 Apob 1810024B03Rik Ccnb1 Map3k9
Gngt2 Slc51b Tlcd1 Cpox Mettl15 Magi1 Gbp9 Slc25a34 Safb2 Fdx1 Mfap1a Ccr10 Serpinc1 Hace1 Plk4 Golga5 Fbxw8 Dip2c Slc6a16 Mtg2 Ap2b1 Fabp1 Lamtor4 Nsmce1 Hook3
Fam3c Fbh1 Ranbp2 Neu1 Nbn Ywhah Ssr2 Gnl3 Vgf Phf19 Rest Tigd5 Fdps Rap1gds1 Sh2b1 Rras Dnajc16 Tvp23b Arl6ip6 Nifk Armh3 Tbx3 Prkaa2 Mtnd5 Samm50
Fam124a Ergic3 Pcnt Trib3 Apoo Inka1 Pml Kifc5b Tjp1 Cep72 Zfp524 Tmx4 Gps1 Fxn Gnpnat1 Hjurp Ect2 Gpalpp1 Ubl3 Pkp4 Dglucy Ap1m1 Cdkn1c Trp53i11 Rgl1
Ralgapb Zcchc10 Fnta Anp32a Dnhd1 Riox1 Fam98a Srsf6 Znrd2 Dpy19l3 Bcap31 Pxdc1 Esyt2 Csgalnact1 Eef1akmt3 Ppp1r35 Cdip1 Aldh3a2 Pstk Ppp1cc Nemp2 Rabep2 Mrpl1 Cbr3 Cenpc1
Tarbp2 Gas1 Glmp Gm9758 Asxl1 Lyrm1 Ptprk Bcl2l12 Snapc5 Ofd1 Tpm3 Slc22a7 Lrrc56 Pias4 Ppp3r1 Mrpl57 Dhrs1 Gba2 Epop Dclre1c Smcr8 Ppp2r5e Slc19a1 Bmp7 Nmt2
Vps28 Nedd9 A730061H03Rik Prxl2b Plod3 Eps15 Polr2h Mphosph8 Rad50 Rxrb Rara Pole Gpr135 Bcorl1 Ik Gkn3 Bphl Rnf215 Far1 Cox5b-ps Ubqln1 Slc35e2 Xiap Zwilch Fundc1
Rnf125 Eef1g Wdr38 Eef2k Sco1 Nudt9 Cblc Stard4 Ripor2 Dhx15 Pdcd7 Kpna4 Rps6ka4 Fibin Chpf2 Tex12 Tmem65 Shfl Stpg2 Lpin3 Thg1l Slc22a14 Or2ag12 Msantd2 Mroh8
Plxna1 Cdk5rap3 Septin5 Tecpr1 Slc39a9 Mcam Fam221a Cdca8 Nexn Large1 Sec22c Herc2 Aig1 Sp1 Rdh11 Letmd1 Lcp1 Dync2i1 Cyb5a Smim17 Slx4ip Saxo2 Ndufa12 1700012B07Rik Gm20458
Tbcb Ufm1 Phf21b Ganc Hsf4 Gzf1 Gpx1 Scoc Wdr91 Ehbp1l1 Nat3 Gprin3 Zfp46 Sox6 Tmed1 Mrps33 Fli1 Tgif1 Ankrd13b Eif1 Ppp2r5b Dclre1b Chchd1 Sec16a Pdia6
Scly Arfgap1 Dnm3 Tmem167b Ssr3 Adss2 P2rx3 Apmap Atp6v0b Akip1 Orc6 Lmf2 Pcnp Washc4 Kidins220 Zfp493 Spdye4b Taf8 Ifrd2 Ubac2 Irf1 Alg13 Gdf9 Fbxl21 Rad51
Cep97 Anapc13 Tnfaip2 Selenok Kyat3 Etf1 Frmd4b Rhbdl1 Swsap1 Fbxo25 4932415D10Rik Gorasp2 Ube2q1 Ammecr1 Gpc4 Cnpy4 Aasdh Utp3 Chka Efna3 Fam209 Ylpm1 Lss Bloc1s6 Utp11
Rnf113a1 Crim1 Ang Saysd1 Rps6kb1 Id2 Gm29609 Slc25a1 Cyp46a1 Thop1 Lrif1 Tle1 Msrb2 Rexo2 Tle4 Alkbh2 Zfc3h1 Exosc4 Nuf2 Aarsd1 Pms1 Bmp2k Tbp Tulp4 Rpl6
Zcchc9 Cenpn Tex22 Rpap2 Slc22a5 Tm7sf3 Cfap61 Tial1 Cdk5r1 Akap7 Mrps9 Nat8f3 Cfap54 Spty2d1 Mrps17 Gimd1 Fank1 Gstm7 Ppp1r14b Rab30 Zfp422 Ece1 Acvr1 Pts Slc2a4
Grb14 Rgs2 Zcchc17 Bbs9 Mug1 Alpl Mblac1 Slc1a4 S1pr2 Ltn1 Tfb1m Nostrin Mob1a Ephb4 Hspa4 Mbtd1 Trim6 Ccl9 Pole3 Mrpl36 Gm5464 Catspere2 Xpo4 Anapc5 Chmp3
Rrp36 Eif2b5 Trim28 Lpin2 Eef1b2 Pcca Sympk Mrap Denr Dact3 Cpsf6 Scfd2 Prkd3 Fnip1 Cat Atxn2 Uqcrc1 Slc17a8 Cdc42bpg Rsph14 Mcm4 Ids Cdo1 Tubb4b Ttc4
Ppp1r13b Lcat Tmem161a Miip Utp4 Slc12a6 Tbrg1 Coq9 Gng12 Srms Zscan22 Gm20547 Pcyt2 Dmwd Map3k5 Rpl27a Tmem268 Cd160 Thoc2l Dipk2a Naa15 Rbm10 Nek1 Ccdc59 Cep19
Atp8b3 Tmem248 Mon1a Rbfa Xndc1 Tsc22d1 Tmem106b Comtd1 Sart1 Mfng Tsen2 Prickle4 Per2 Pex7 Ripply1 Dlgap3 Mmp15 Uqcrh Ppp1r16a Pla2g4a Gm20441 Gm14403 Cep57l1 Wdr37 Zbtb21
Zbtb6 Tab1 Icam5 Tmub1 Acadsb Orc4 Slc2a6 Sirt7 Meis2 Mlycd Brat1 Uevld Tcea1 Fmo1 Csrnp2 Igfals Nhsl1 Tmed5 B4gat1 Kbtbd7 Dido1 Gbp5 Adprhl1 Ovca2 Plxnd1
Sash1 Prkab1 Pabpn1 H2ac23 Ung Atg13 Spata7 Hsd17b2 Mt1 Fgf2 Zfp668 Pkhd1 Pdzd8 Gss Sptbn1 Peg12 Mctp2 Ell3 Csf3r Slc2a3 Ccni Eif1ad Glt8d1 Ly6g2 Tia1
Tfrc Pard3 Zbtb35 Ikbip Snrpa1 Alg1 Poln Calr3 Rab3il1 Syn3 Dnaja1 Pias1 Gsta4 Grk6 Lmo4 Hunk Ier3 St13 Phc2 Kdm1a Pnp Arhgap20 Il1r1 Set Fgb
Abca1 Fau Dcakd Rnps1 Slc13a2 Psma4 Lrrc20 Prkar2b Cd276 Nde1 Adk Iws1 Itga1 Tmbim1 Ankrd16 Lrch1 Nudt16l1 Zfp748 Rpl17 Vill Eif3k Gabrd Zfp512b Tle3 Rgn
Cep63 H2ac15 Agk Akr1a1 Usp20 Vamp8 Kif21a Secisbp2 Rdx Ubac1 Scaf8 Cdc42ep1 Klhl28 Rabgef1 Uggt1 Tada1 Ttll5 Pnn Tspan5 Ufsp1 Ube2d2a Arhgdia Ipo11 Thpo H2-D1
Vsir Eif3b Tspan14 H2bc9 Sbf1 Rit1 Snrnp70 Thumpd1 Ccne1 Cmc2 Ccnl1 Gmfg Dpyd Zfp944 Il1rn Lats1 Depdc1b Ddx6 Raf1 Twnk CN725425 Tmem164 Foxa2 Tbc1d32 Dnase2b
Cutc Eda Gnl2 Cfap184 Tubb2a Timd2 Sft2d1 Zfp764l1 Acer2 Trabd Ptprg Pdxdc1 Tapbp Metap1 Mtmr4 Cactin Gripap1 2510039O18Rik Kiaa0895 Prpf38b Map3k3 Zswim6 Btbd6 Ncoa4 Antkmt
Cyp26a1 Cul9 Slc4a7 Rdh13 Fignl1 Gtpbp6 Slc44a5 Atp5f1c Spryd4 Elovl4 Sarnp Traf7 Fbxo46 Pank4 Fam91a1 Acot8 Mrps22 Eefsec Ndufb9 Arhgap29 Trub2 Fbxw4 Brms1l Acvr2a Usp33
Notum Rpusd3 Pik3c2b Cbx1 Rfxap Pcbp2 Ddx27 Atp11b Arid1a AU040320 Cript Leng8 Kctd7 Lig1 Hspa13 Ap5m1 Mocs3 Ddx39b Rc3h2 Ccdc47 Ttll4 Igsf9 H2bc12 Slc26a8 Elovl7
Ccp110 Fxyd1 AI854703 Larp4 Ophn1 Cdk2ap2 Timm10b Lsm8 Ccdc87 Repin1 Cdkn1b Rmi1 Uvrag Plekhg5 P3h1 Prpf19 Ubxn2a Kmt5b Zfp790 Eif4g1 Tfdp1 Lin9 Plcxd2 Myl7 Cyp2c68
Cdc37l1 Mrfap1 Mtfr1 Ano10 Serinc4 Tmem201 Cpsf4 Rwdd2b Sod1 Lrig1 Msrb3 Rb1cc1 Rpf2 Cd2ap Ric1 Pcbp1 Lamp1 Atp5pd Tpi1 Bub3 Etnk1 Usp10 Tnk2 Thoc1 Thap11
Phb2 Rpl7 Ormdl2 Slc30a4 Nanp Cisd3 Rhoc Herpud2 Morf4l2 Zgpat Zbtb46 Rplp1 Dll1 Mup6 Abhd10 Usp22 Slc25a23 Lemd3 Tkfc Gcgr Psd4 Mcur1 Akr7a5 Asb6 Arhgap12
Tbc1d12 Cd302 Map4k3 Pcbp3 Dazap2 Calm1 Frat2 Or13l2 Hmgb1 Dsg2 Psme3ip1 Dnase2a Rnf144b Cox7a2 Ngly1 Mn1 Arpc5l Timm9 Zmynd12 Abcc6 Septin14 Slx9 Pgbd5 Vmn1r15 Slc22a27
Gpr160 Wdr93 Epha8 Bckdha Slc31a1 Pabpc1 Psmc5 Ighmbp2 Tpm4 Eif4a1 Acad9 Gabbr1 Tor1aip2 Pde10a Selenof Leap2 Prkra Ext1 Rcbtb1 Rbck1 Cdca3 Lrrc24 Usp9x Tmprss6 Abl2
Dcun1d3 Zfp82 Prodh2 Zfp54 Galnt1 Slc75a1 Triap1 Cep295 Ephb2 Pin4 Kazald1 Tnrc6c Axl Ssh2 Baz2a Bche Atf4 Rheb Ppargc1a 6820408C15Rik Cdk17 Socs4 Anxa6 Fbxw5 Nectin1
B4galt1 Arv1 Prex1 Rgs14 Ankrd17 Rilpl2 Polr2e Gm28051 Tmt1a Plag1 Cyb5d2 Nt5c3 Mpv17l2 Tm2d3 Mospd3 Metrnl Rmnd5b Aldh4a1 Gadd45a Fga Shisa5 Atg9b Atn1 Cpped1 Afg2a
Rgl3 Plin4 Lrrfip1 Ggn Gdpd5 Crp Cab39 Eral1 Rnase10 Tspyl2 Pomt2 Fndc3b Pik3r3 Slc7a1 Rnft2 Fmr1 Reep3 Dsp Txnl4a Spsb1 Rassf6 Gtf3c3 Tbc1d17 Xaf1 Plp2
D16Ertd472e Kcnn3 Ncoa2 Arfgef1 Trim21 Abhd8 Rsrp1 Ptpn3 Slx4 Aatk Gm26566 Vps9d1 Ctbp1 Trappc10 Pdcd6 Ypel2 Kmt2d Ankrd42 Iqck Hs3st6 Zbtb44 Slc35b4 Nphp3 E130208F15Rik Tmem176b
Arhgap22 Ccno Maff Alcam Rasl11a Rab35 Atp8b2 Rtcb Trim34a Urm1 Ptcd1 Ddx47 Jtb Rtf1 Ctbs Kctd13 Tsg101 Gpi1 Zc3h12c Rpp38 Arl2 Ccdc71 Cntnap1 Sult1a1 Fam76b
Polq Cidec Lrp12 Pspc1 Sccpdh Fam3a Sf3b3 Dgka Zyg11a Zfp513 Suv39h1 Ddb1 Coro7 Jdp2 Retreg1 Ubn2 Mms19 Eftud2 Ptgr3 Csnk2a1 Btg3 Nlk Lamtor2 Nt5c2 Pih1d1
Zbtb43 Zfp958 Akr1d1 Rps10 Plekha3 Il23a Mars1 Mup14 Scamp4 Micu1 Inppl1 Fip1l1 Prelid3b Rock1 Med26 Stx4a Abca8a Rufy3 Hmces Dbi Lyrm4 Fhod3 C1qbp Dmac2l Eif4e2
Ripk1 Atp2b2 Slc41a2 Orai2 Rnase4 Zbtb38 Zfp612 Ift25 Aadac Cltb Mroh1 Rhog Tsc22d2 Gpat4 Eif2b4 Bst2 Lin7c Tceanc2 Slc7a6 Gm27029 Pard3b Atg4b Styxl1 Dnajb14 Mettl5
Gnat1 Ythdf3 Zmynd11 Gimap9 Acin1 Zscan12 Fbxo11 Klf3 Kdf1 Mier2 Rnf41 Utp25 Spata1 Sergef Zfp454 Atp5mc2 Ralgapa2 Zfp874a Kmt2a Cpt2 Cyp2c50 Myo10 Lyst Lrba Nrbp1
Cyp2d26 Mtnap1 Brd3 Tm9sf2 Isoc2a Brd8 Dgkz Anapc11 Gm17535 Lzts3 Rnf4 Agpat1 Camsap2 Aim2 Paip2b Tmppe Gucd1 Mtch1 Rabgap1l Zfp120 Fiz1 Iqcc Hectd4 Cebpzos Zfp526
Gata3 Huwe1 Zbtb4 Cplane1 Crebzf Smc3 Parn Tmem9 Ppa2 Mis12 Cfap119 Hsd17b3 Mettl17 Tmem140 Ak2 Mitd1 Cabin1 Zfp560 Scyl3 Slc25a17 Hif1a Zmym6 Adgra2 Creb3 Or4c15b
Pick1 Vps13b Rarres2 Paqr3 Nfia Obsl1 Agap1 Isca2 Ttc39a H2ac4 Nle1 Eif2ak1 Mamdc4 Rmp64 Srsf1 Aloxe3 Kpna7 B230307C23Rik Pacs2 Tapt1 Eif2b3 Trap1 Dnal4 Zranb3 Rasgrp2
Mfsd8 Lrrc3 Ces1c Coq8b Cenpu Rock2 Vps33a Fubp1 Chkb Ccdc85c Sf3b6 Pck1 Zfp113 Shld2 Pes1 Nr2c2ap Gm20695 Eif5 Psme3 Itpa Eif3l Fam220a Qtman Rabepk Gm21985
Tcerg1l Tcf3 Rapgef2 Arhgef6 Rdh14 Nr1i3 Lactb2 Zxdc Cox7c Tram2 Coa4 Nsun3 Them6 Ssc4d Lamp2 Brms1 Per3 Gm10718 Ak9 Mprip Abtb3 Msx3 Smad7 Gm21834 Eme2
Egfl7 Odad3 Mier1 Snx4 Mtif3 Hpdl Cgref1 Ube2l3 Bckdhb Rnf213 Atp6ap2 Gmds Acnat1 Hpgd Rnf227 Slc25a42 Carf Brf1 Bdh1 Slain2 Eif3c Adra2b Foxq1 Pten Spg11
Stoml2 Pop5 Eva1c Dap3 Rgs16 Katna1 Bod1 Ccndbp1 Ifih1 Cfap20 Zfp286 Rsu1 Srebf2 Bmf Faiml Fyn Arfip1 Tmem131l Tbc1d7 Oga Unc45a Heatr3 Smim1 Ciao2b Tnrc6b
Mrps11 Lrrc51 Nampt Fhl2 Cxcl10 Tmem183a Trpm1 Ptprf Hivep2 Mybl2 Gatad2a Nol6 Dapk2 Galnt9 C8a Oaz1 Dbp Ankrd10 Khdc4 Pam Ceacam1 Rtca Suox Rnf167 Acss3
Fam107b Thap7 Clcn2 Txndc11 Spart Zfp759 Aen Cldn34c1 Mgat5 Mbd4 Api5 Serac1 Myh10 Gm20517 Serpina3m Sik3 Bckdk Lyzl4 Adgrd1 Mcrip2 Pcgf6 Zfp408 Hspa8 Pak6 Acad12
Eaf1 Rptor Mettl14 Fam217b Kctd17 Gm10715 Fkrp Chst13 Foxk1 Pycr1 Pzp2 Myo5b Arap1 Rassf2 Gm5113 Sumf2 Ints5 Ppp1r8 Nadk Tgif2 Vcan Elavl2 Snap23 Nkapd1 Asl
Sowahc Fra10ac1 Atp5mc1 Heatr5a Arrdc4 Arhgdib Dock5 Fyttd1 Blvrb Gprasp3 Impa2 Ciao1 Ubxn6 Txndc15 Zfp787 Snx32 Dusp22 Glmn Mapk3 Gfod1 Pdia3 Amacr Ctdspl Mta3 Ttc9c
Mterf4 Usp27x Tc2n F8 Unc5b Cyhr1 Ganab Dpagt1 A1cf Pbx4 Kyat1 Cep20 Slc6a3 Tmem98 Slf2 Gsn Stk3 Scaf11 Gm20696 Oxsm Vps26b Taf5 Isy1 E130114P18Rik Pdap1
Eif6 Morn2 Mon2 Ppp1r7 Arl6ip1 Kcnk5 Appl1 Col15a1 Coil Gpsm1 Tbc1d9 Enpp3 Ssbp1 Rab20 Aldh1l1 Cdc26 Sfr1 Txndc12 Krt8 Hip1 Cpap Utp14a Slc25a11 Togaram1 Tmem129
Rufy2 Ehbp1 Ccdc62 Opa3 Trim14 E130116L18Rik Tek Clint1 Ficd Copa Chchd5 Samd1 Marveld1 Pex1 Hdlbp Zfp292 Cpsf3 Fitm2 Gtpbp1 Cacng3 Elmod3 Mgrn1 Nr2c1 Actr3 Gmeb1
Zfp941 Mup1 Kcnd3 Slc26a1 Dvl2 Slc22a1 Pierce2 Cyren Pmpcb Maco1 Pdlim7 Mtfr1l Zfp101 Shroom3 Mgll Mvb12b Ecd Dhx35 Fam168a Nr2f2 Fgg Tpgs1 Stimate Hmgxb3 Ccdc78
Zfp655 Clec12a Rom1 Adck2 Psma1 Ndufa11 Ugt1a6a Abtb2 Agpat2 Adprh Bend3 Brap Wdr83os Lrrc58 Bloc1s3 Sco2 Ccl5 Timm22 Spg7 Patz1 Cplx3 Glyat Rpa3 Marchf2 Mmaa
Nop10 Nup37 Nfasc Tmem205 Entpd5 Mettl21a Rsad2 Natd1 Gm10549 Prpf38a Dmac1 Tm2d2 Mtrf1l Prkag1 Dync1li2 Acaca Adh1 Blvra Tbc1d31 Fndc3a Card19 Eri2 Stxbp3 Srsf9 Atpaf1
Nfyc 1810062G17Rik Cyrib Pik3c2a Zcchc14 Meiosin Defb34 Tpmt Nat8f4 Kazn Cd274 Usp53 Aqr Magohb Bpgm Eme1 Ccdc30 Stk25 Nagpa 4833439L19Rik Entpd7 Mlh1 Lhfpl7 Ltbr Abl1
Ccl12 Aifm2 2610021A01Rik Prrc1 Gm2a Ctsa Ino80b Gmeb2 Setd6 Hnrnpr Myorg St6galnac2 Brix1 Gbp8 Mapre2 Sack1d Ttc14 St6gal1 Zfp85 Rrs1 Gm9949 Yaf2 Rwdd4a A2m Nmd3
Ttc19 Abhd12 Pura Kbtbd6 Dtwd1 Cdkn2aip Ccdc117 Skil Iars1 Phka1 Capza2 Mtrex Pnkp Mbl1 Sh2b3 H2ac6 Dio1 Etfdh Acox1 Cpeb2 Lsm2 Numb Rps25 Akap8l Wdr76
Ndufv1 Shld1 Usp47 Ubald2 Arhgef9 Emc9 Myrf Kcnq4 Ddit3 Steap2 Eya3 Ankrd13a Cox7a2l Sebox Rhoa Chn2 Susd6 Paip1 Atoh8 Hras Agpat3 P2ry1 Dusp7 Cep83 Gorab
Rsbn1 Ndufaf8 Bag5 Ces2a Ggnbp2 Ap1b1 Fhip1b Alg12 Scarb1 Spata31e2 Hdhd3 Epc2 Gfra1 Crlf1 Numbl Cyp27a1 Tbl2 Grtp1 Scd1 Bach1 Tcam1 Cyp2u1 Acsf2 Gstp1 Hells
Exosc10 Rbm7 Epb41l2 Atpsckmt Acadl Parp11 Tigd2 Vhl Fkbp1a Slc9a1 Septin2 Pcyox1 Aldh2 Pacrg Albfm1 Magi3 Adgre5 Wdr44 Zfp36l1 Gosr1 Ddi2 Bola1 Ewsr1 Gon7 Isoc2b
Dnali1 Rps16 Dgcr2 Samd4 Wdr81 Ipo7 Zrsr2-ps1 Gatd3a Them4 Ube2s C1d Gpc1 Usp35 Sgta En1 Yipf4 Atg2b Pomgnt1 Atg101 Creb3l3 Stub1 Ces4a Riox2 Trio Zfp942
Ro60 Polr1c Klhl22 Ces1f Aco1 Limd1 Nadsyn1 Lpin1 Ube2r2 Ndufb5 Tle5 4930558K02Rik R3hcc1l Ranbp3 Sufu Phyhd1 Ccdc18 Atic Grk3 Tmem141 Ebag9 Rgs12 Septin4 Cfap57 Wipf3
Lrrfip2 Gnl1 Fbp2 Gm28043 Prdx2 Ly6e Arl8a Zfp566 Oxld1 Usp38 Niban1 Nck1 Cln5 L3mbtl2 Ankrd12 Uvssa Mboat7 Prox1 Mapk6 Clpsl2 Rhebl1 Tfcp2 Mthfd1 Napa Six4
Ogfrl1 Mtcp1 E030025P04Rik Acot6 Rwdd1 Ciart Pdcl Ccdc149 Rrp1 Mllt1 Pgam1 Pdcd2 Stx16 Ppil4 Cdkl3 Ss18l1 Mark2 Ecpas Tmprss2 Jph1 Erbb3 Snap47 Tuba1c Mrpl49 Mlh3
Me2 Tnfsf13 L2hgdh Stk24 Tmsb4x Cyth1 Crygn Sema4c Rpl3 Cep112 Pigt Tomm20 Trdmt1 Lacc1 Eef1akmt1 Hspd1 Cyp2j5 Mus81 Acyp1 Pllp Gcnt2 Mims1 Vmac Ppt2 Aldoa
Znrf2 Srrm3 Gtf3c5 Tfr2 Scrn3 Scgb1a1 Cks2 Slc61a1 Ncbp1 Ddx52 Gtf2h2 Memo1 Dhrs7b Rassf7 Castor2 Polr1e Trappc14 Mrpl52 Aqp8 Fbxo32 Adgrl1 Tmed8 Atp7b Bcat2 St3gal3
Ccdc28b Bmal1 Ccn2 Glt1d1 Tmem45b Klhl2 Rdh1 Zfp189 Slc17a2 Plppr2 Dnai1 Ctdsp1 Mettl27 Sgms2 Mogs Stmn1 Fmo4 Iscu Atp6v1g1 Pomp Dpp7 Ccdc150 Mphosph10 Chchd10 Ppil1
Birc2 Pik3ip1 Fbxl19 Gin1 Nicn1 4933427D14Rik Hax1 Junb Timm8a1 Dync1li1 Phax Adamts17 Gadd45g Mlph Trmt2b Fech Yju2 Srpk2 Icmt Prkacb Zpbp2 Kcnj2 Amy1 Tmem184a Nmnat1
Bcl2l11 Yif1b Abca8b Capn1 Ubl4a Perp Mbnl1 Polr3d Selenbp1 Apba3 Gfpt1 Kctd9 Bpnt1 Faf2 Rcl1 Bora Isoc1 Nip7 Trnau1ap Cyp2c39 Dclre1a Mical2 Itih1 Pbld1 Golga3
Apoa5 Ambp Nol12 Ncaph Celsr3 Gnaq Oat Pip4k2c Elk1 Drg1 Ctnna1 Acox2 Fggy Rragd Tmem71 Yap1 Rsrc1 Pdgfa Slc12a9 Lgals3bp Map9 Peli3 Clpb Rsph3a Spats2
Grpel1 Fsip1 Gm5617 Tesl2 Anks3 Serpind1 Suv39h2 Qars1 Desi2 Snrnp35 Atxn7l3b Pik3r1 Ttpa Fgfr1 Arfgef2 Tent5d Trim59 Cacng2 Dpep2 Slc15a3 Ncapg Slc39a13 Zc3h7b Brca2 Tomm20l
Ftsj1 Zfand5 Siah2 Elapor2 Zfr2 Taf1d Iqgap2 Ftsj3 Mrpl16 Tmem147 Rab5b Ppia Tmem223 Bbs7 Noa1 Idh3g Aak1 Lyset Sec61g Tmem120b Asb3 Cyp2a5 Fastkd5 Tgm1 Vegfc
Mfsd1 Cnot9 Cecr2 Tmem127 Fkbp11 Atg16l2 Aqp9 Inf2 Batf3 Mideas Ankhd1 Jarid2 Nosip Zfp839 Slc39a6 Prdm9 Rbm25 Colgalt1 Ginm1 Gbp4 Dlst Mxd3 Sox12 Mast2 Gm9903
Wdpcp Sds Triobp Cmas Kat8 Oscar Hook1 Zfp703 Pfdn4 Hmgb3 Farsa Trpc4ap Or51l4 Slco1a1 Msmo1 Lsm7 Cntn2 Yju2b Ppil6 Urb1 Gm9955 Gpr155 2010109A12Rik Chchd2l2 Spout1
Ehhadh Prpf40b Lrsam1 Itsn2 Foxred1 C8b Ramac Pate2 Fbxl6 Mx2 Cpsf7 Atad2b Snx5 Dis3l Ferry3 Exoc6b Ppp1r12b Commd1 Sntb1 Spryd3 Palb2 Gys1 St3gal5 Suclg1 Elf4
Fgf12 Cfap299 Apoc4 Exoc4 Pdlim1 Tsr3 Dcph1 Shc1 Bzw2 Ppfia1 Ints2 Sos1 Appl2 D5Ertd579e Csnk1g2 Fzd8 Pfkfb2 Chchd2 Fbxo31 Zbtb17 Gpatch2 Gm21738 Dennd6a Smarcb1 Mtarc2
Cspp1 Nrdc Med1 Rnf14 Klhl42 Polr2j Cdh2 Csrp3 Ccdc51 Abhd6 Fbxo21 Rab33b G0s2 Ice1 Tmbim4 Zfp1006 Fam193a Skp1 Mrpl45 Elac2 Slc10a7 Zbtb22 Rab34 Lrp3 Klf11
Tmem26 Lcmt2 Tor3a Dyrk4 Smarcc2 Erc1 Ccnh Ap3m2 Adcy10 Tmem126a Mertk AW146154 Sec22a Kif24 Lmo7 Ptges3 Tctn1 Msc Tango2 Vegfb Eml6 Ogg1 Galk1 Wdr62 Tmem150a
Cables1 Sdcbp Zkscan1 Ttyh2 Dnajb5 Ei24 Aurka Efr3a Sfxn5 Arhgef16 Hacl2 Cnot11 Ypel1 Tango6 Mars2 Zfp605 Tmem258 Podxl Gapvd1 Nsun4 Ykt6 Gm5444 Stat5b Mob2 Ebna1bp2
Gja5 Uap1 Pdzk1ip1 Acy3 Cramp1 Ppif Atp5if1 Ddx42 Cryl1 Pwwp2b Fam53a Taf15 Gm21981 Dact1 Ntpcr Erh Ndufb3 Rbm3 Rnf38 Malt1 Rbm26 Ovgp1 Tmem97 Apaf1 Ulk1
Kif2a Commd6 Tor1b Pot1a Map2k5 Atrx Idi1 Stk17b Hgf Srgap3 Brd2 Nup62cl Hsf2 Dlk1 Carhsp1 Cadps2 Gcc2 Eif3j1 Tbk1 Atp6v0c Pum3 Lpcat3 Foxj2 Zfp563 Selenot
Senp2 Ptpn6 Hus1 Mlf2 Stap2 Mtdh Ppp1r13l Kxd1 Ugt2b34 Phf10 Txnl4b Hycc1 Aadat Asns Mmut Wdr6 Gm42688 Krt4 Tab3 Klhdc10 Cask Ttf1 Snhg16 Rab21 Hnrnpl
Ccdc180 Pcyox1l Cul7 Ccdc85b Gda Neurl2 Mkln1 Nr1h4 Chp1 Yars2 Oasl2 Mylk Zfp110 Gpat3 Pum2 Rpl29 Lgals8 Mrpl10 Zkscan17 Zfand2a Dnajc5 Rtraf Cyth3 Coq4 Man2c1
Nnmt Slc35b2 Gnai3 Ciao3 Narf Gata4 Arrb1 Dusp13 Mdc1 Arap2 Ptpn1 Gnat2 9530068E07Rik Secisbp2l Dlgap4 Rdm1 Zbp1 Supt20 Phtf2 Orm1 Psma5 Cd48 Cobl Clock Fam241b
Prpf4b Srpra Gpc6 Prps1l3 Zfp740 Dst Nnt Pum1 Nelfe Mpzl2 Lamc1 Ddx19a Ston1 Rps20 Alyref2 Vpreb3 Tns2 Ifnar1 Snx10 Lin52 Slc4a9 Atxn3 Ccng2 Snx7 Camkmt
Rnmt Tmie Ppip5k1 Nr1h3 Pigu Pold1 Nr1d2 Syt7 Zbtb5 Egln1 Rubcn Zfyve16 Nme4 Mettl26 Urgcp Dgat1 Limd2 Rb1 Wdr3 Hmgcr Ska3 Pmm2 Uap1l1 Psph Gm43738
Uprt Dag1 Mllt11 Agxt Dsn1 Efcab8 Guk1 Zfp7 Apoc3 Lyplal1 Nbeal1 Hdc Hp Phf11 Pigx Ppig Nceh1 Galt Cand1 Sectm1b Rida Pdia4 Zscan21 Gm9958 Pitx3
Glcci1 Efcab9 Preb Sack1a Plekha6 Dtx1 Eif3f Eif2s1 Or8c16 Med21 Gpld1 Rnf103 Ndufa6 Zfp280c Mib2 H2ac22 Aldh9a1 Syde2 Hnrnpu Rpl10a Cfap77 Mrpl55 Slc50a1 Slc10a3 Ghr
Setd7 Tpd52l1 Hhat Slitrk5 Pfkfb4 Prkce Ngef Slc16a6 Syncrip Tprkb Rangap1 Smg7 Pgs1 Nptn C730034F03Rik Pym1 Vmn1r11 Sgpp1 Cmss1 Gm14325 Micu3 Dlec1 Etfbkmt Rbm17 Mapre3
Acot13 Fbxo47 Slc10a1 Smpd1 Gtf2ird1 Snta1 Ptbp1 Exph5 Usp21 Fancc Dhrs11 Zfp36 Cstf2 Ccser2 Xrn1 Il10rb Vcf2 Cenpa Oasl1 Gpatch3 Tle2 Arl15 Naa20 Dpp8 Tgfa
Gosr2 4933408J17Rik Tfdp2 Uqcc2 Srsf5 Qdpr Stxbp6 Xpr1 Map3k6 Hat1 BC025920 Armc10 Fam53b Rnf2 Slc68a1 Gls Esrp2 Setd5 Strip1 Pcmtd2 Dhx29 Zfp791 Ddx54 Megf9 Cox4i1
Gpr19 Fry Il2rb Larp1 Cyp3a25 Cep76 Cyb561a3 Zkscan8 Fzd6 Itih2 Ppp1r15a Mbd6 Fam114a1 Acads Dcaf8 Plekhh3 Phf7 Ptrhd1 Dynlt5 Serpina3k Strn4 Tmem256 Camk1d Sdf2 Chchd3
Mapkap1 Pigp Cldn12 Ankrd28 Zmynd15 Rpl23 Slc29a1 Nipa2 Cnot2 Id3 Mrpl30 Lpp Gc Rsf1 Uqcrq Tcte2 Gm26620 Samhd1 Kif11 Slirp Fgfrl1 Cdc16 Nfib Yeats4 Poldip2
Zfp318 Nhlrc1 Ndfip1 Ptcd3 Add1 Phf13 Noc3l C2cd3 Psmc6 Dynlt4 Uckl1 Pik3ap1 Rnpepl1 Cpne7 Hscb Xrra1 St6galnac6 Etv5 Cnp Fbxw11 Stoml1 Eif1b Kdm7a Hspa4l Rif1
Ppp2r5a Psmd13 Adnp Lmf1 Cd82 Fa2h Pgls A730015C16Rik Cep250 Zfp872 Hsf1 Hmcn2 Ociad1 Reep6 Nr2f6 Fnbp1l Erap1 Hadha Mfn2 Ap1s2 Fbxo28 Crybg1 Cfap97 Dctn2 Ppp2cb
Xtbd1 Wdr70 Dis3 Enpp1 Ube2g1 Npepl1 Fkbp5 Vkorc1 Dtna Ccar1 Lhfpl2 Dcun1d1 Wbp11 Snx18 Fam151b Baz1a Atp1b3 Ubc Akt1s1 Slc20a2 Psmb7 Irak4 Hes6 Mtmr11 Asb16
Rassf8 Ostm1 Med28 N4bp2l1 Slc39a4 Srsf11 Nfu1 Mycn Cib3 Acad10 Apbb3 Tnip1 Sptlc2 Syap1 Parp2 Eva1b Tubgcp6 Ublcp1 Tssc4 Bpnt2 Fahd1 Anpep Trim2 Zfp871 Telo2
Rab5if Abca6 Sult2a8 Nemf Rabl3 AY074887 Pcgf1 Cwc22 Map2k2 Dalrd3 Kbtbd11 Brox Ino80e Odad4 Krtap3-2 Atxn7l1 Slc6a6 Smurf2 Asph Ablim2 Pdss1 Rnf135 Zfp933 Mgat2 Isg20l2
